GO term: negative regulation of mesoderm development
Species: Danio rerio
Database: Gene Ontology annotations
Description: Any process that stops, prevents or reduces the frequency, rate or extent of mesoderm development.
Identifier: GO:2000381
Parent terms: is a negative regulation of developmental process; is a regulation of mesoderm development
Regulates: negatively regulates mesoderm development
Aspect: biological process
Evidence codes: IMP mutant phenotype

Genes annotated directly (1):
- dcaf1 (ddb1 and cul4 associated factor 1): acts upstream of or within, IMP PMID:31291647
